Organism: Homo sapiens
Source: Enrichr library Rare Diseases AutoRIF ARCHS4 Predictions
Set type: genes associated with a disease
Resource: https://amp.pharm.mssm.edu/geneshot/

Genes (200):
ADAM11, ADAM22, ADCY1, ADGRB2, ADGRL1, AGAP1, AK5, ANK2, ANKS1B, APBA1, APBB1, APLP1, ARHGAP21, ARHGEF9, ARNT2, ASPNAT, ATCAY, ATP1A3, ATP1B2, ATP2B2, ATP2B3, ATP9A, B3GAT1, BRSK1, BRSK2,
BSN, C14orf132, CA11, CABP1, CACNA1B, CACNG7, CADM2, CADM3, CADM4, CALM1, CAMK2A, CAMK2B, CAMK2N1, CAMTA1, CASKIN1, CDK5R1, CDK5R2, CELF3, CEND1, CHD5, CHL1, CHN1, CHRM1, CLIP3, CPLX1,
CPLX2, CTNNA2, CTNND2, DCLK1, DIRAS1, DIRAS2, DLG2, DLG4, DLGAP1, DNAJC6, DNM1, DOCK3, DPP6, ELAVL3, ENC1, ENO2, EPB41L1, FAIM2, FAM131B, FAM163B, FBXL16, FEZ1, FRRS1L, GABBR1, GABRD,
GALNT17, GDI1, GPRC5B, GRIN1, GRIN2A, GRIN2B, HPCAL4, IDS, JPH3, JPH4, KALRN, KCNA2, KCNC1, KCNJ4, KCNJ9, KCNQ2, KCNT1, KIF1B, KIF3A, KIF3C, KIF5A, KIF5C, LGI3, LMTK3, LSAMP,
MAP1A, MAP2, MAPK8IP1, MAPK8IP2, MAPT, MAST1, MCF2L, MGAT5B, MTURN, MYT1L, NAPB, NCAM1, NCDN, NCS1, NDRG4, NFASC, NMNAT2, NPTXR, NRXN1, NRXN2, NSG2, NYAP1, OLFM1, PACSIN1, PALM,
PAQR6, PDZD4, PEX5L, PHF24, PHYHIP, PIANP, PNMA2, PNMA8B, PPP2R2C, PRRT2, PSD, PTPN5, PTPRD, RAB3A, RAB3C, RAB6B, RAPGEF4, RASGRF1, RBFOX1, RBFOX3, RIMS3, RP3-403A15.5, RP5-1187M17.10, RPH3A, RUFY3,
RUNDC3A, SCAMP5, SCD5, SCN2A, SCN2B, SCN3B, SCN8A, SEPTIN3, SEPTIN4, SGIP1, SHC3, SLC12A5, SLC17A7, SLC1A2, SLC22A17, SLC6A17, SLC8A2, SNAP25, SNAP91, SNCB, SPTBN4, SRCIN1, SRRM3, STMN3, STOX2,
STX1B, STXBP1, SULT4A1, SV2A, SV2B, SYN1, SYN2, SYNGR1, SYP, SYT1, SYT11, TMEM130, TMEM151A, TMEM151B, TMEM59L, TMOD2, TPPP, TSPAN7, TTBK1, TTLL7, TUBB4A, UNC13A, VAMP2, VSNL1, YWHAH

Set: PEHO syndrome
